Transcription factor: Gsc (Goosecoid)
Species: Drosophila melanogaster
Database: TFLink, small- and large-scale evidence

Targets (1):
- so (sine oculis)
